# Gentian violet cation

Organism: Homo sapiens
Source: Probes & Drugs

Targets (68):
- ACHE (acetylcholinesterase (Yt blood group)): biochemical pActivity 5.01; cellular pActivity 5.23
- ADORA2A (adenosine A2a receptor): cellular pActivity 5.6
- ADORA3 (adenosine A3 receptor): biochemical pActivity 5.91; cellular pActivity 5.5
- ADRA1A (adrenoceptor alpha 1A): cellular pActivity 6.07
- ADRA1B (adrenoceptor alpha 1B): biochemical pActivity 5.57
- ADRA1D (adrenoceptor alpha 1D): cellular pActivity 5.86
- ADRA2A (adrenoceptor alpha 2A): biochemical pActivity 5.84; cellular pActivity 6.48
- ADRA2B (adrenoceptor alpha 2B): cellular pActivity 6.07
- ADRA2C (adrenoceptor alpha 2C): cellular pActivity 6.14
- ALOX12 (arachidonate 12-lipoxygenase, 12S type): biochemical pActivity 4.5
- APP (amyloid beta precursor protein): biochemical pActivity 6.82
- AR (androgen receptor): biochemical pActivity 5.34
- BLM (BLM RecQ like helicase): biochemical pActivity 4.65
- CHRM1 (cholinergic receptor muscarinic 1): cellular pActivity 6.03
- CHRM2 (cholinergic receptor muscarinic 2): biochemical pActivity 6.32; cellular pActivity 6.06
- CHRM3 (cholinergic receptor muscarinic 3): cellular pActivity 5.7
- CHRM4 (cholinergic receptor muscarinic 4): cellular pActivity 6.42
- CHRM5 (cholinergic receptor muscarinic 5): cellular pActivity 6.34
- CYP2D6 (cytochrome P450 family 2 subfamily D member 6 (gene/pseudogene)): cellular pActivity 6.08
- CYP3A4 (cytochrome P450 family 3 subfamily A member 4): biochemical pActivity 5.0; cellular pActivity 5.44
- DNASE1 (deoxyribonuclease 1): biochemical pActivity 6.46
- DRD1 (dopamine receptor D1): biochemical pActivity 5.64; cellular pActivity 5.66
- DRD2 (dopamine receptor D2): cellular pActivity 5.74
- DRD3 (dopamine receptor D3): biochemical pActivity 5.92; cellular pActivity 6.32
- EGFR (epidermal growth factor receptor): cellular pActivity 6.33
- F2 (coagulation factor II, thrombin): biochemical pActivity 4.6
- FBXO3 (F-box protein 3): biochemical pActivity 4.8
- FFP: biochemical pActivity 4.35
- FTL (ferritin light chain): biochemical pActivity 4.3
- FYN (FYN proto-oncogene, Src family tyrosine kinase): cellular pActivity 5.67
- GBA1 (glucosylceramidase beta 1): biochemical pActivity 4.65
- GROL: biochemical pActivity 4.89
- GROS: biochemical pActivity 4.89
- HDAC6 (histone deacetylase 6): biochemical pActivity 6.02
- HIF1A (hypoxia inducible factor 1 subunit alpha): biochemical pActivity 4.8
- HRH2 (histamine receptor H2): cellular pActivity 5.94
- HRH3 (histamine receptor H3): biochemical pActivity 5.33
- HSPD1 (heat shock protein family D (Hsp60) member 1): biochemical pActivity 5.24
- HSPE1 (heat shock protein family E (Hsp10) member 1): biochemical pActivity 5.24
- HTR1A (5-hydroxytryptamine receptor 1A): biochemical pActivity 5.37
- HTR2A (5-hydroxytryptamine receptor 2A): cellular pActivity 5.85
- HTT (huntingtin): biochemical pActivity 5.35
- KCNH2 (potassium voltage-gated channel subfamily H member 2): biochemical pActivity 6.0
- KDM4E (lysine demethylase 4E): biochemical pActivity 4.4
- KDR (kinase insert domain receptor): biochemical pActivity 5.53
- KMT2A (lysine methyltransferase 2A): biochemical pActivity 5.1
- LEF: biochemical pActivity 5.0
- MAPK1 (mitogen-activated protein kinase 1): biochemical pActivity 5.0
- MAPT (microtubule associated protein tau): biochemical pActivity 5.22
- MEN1 (menin 1): biochemical pActivity 5.1
- OPRK1 (opioid receptor kappa 1): cellular pActivity 6.01
- OPRM1 (opioid receptor mu 1): biochemical pActivity 5.41; cellular pActivity 5.86
- PDE4A (phosphodiesterase 4A): biochemical pActivity 4.88
- PGR (progesterone receptor): biochemical pActivity 5.78
- PTGS1 (prostaglandin-endoperoxide synthase 1): biochemical pActivity 4.8
- RECQL (RecQ like helicase): biochemical pActivity 4.72
- RORC (RAR related orphan receptor C): biochemical pActivity 5.5
- SLC6A2 (solute carrier family 6 member 2): biochemical pActivity 5.33
- SLC6A3 (solute carrier family 6 member 3): biochemical pActivity 5.47; cellular pActivity 5.44
- SLC6A4 (solute carrier family 6 member 4): biochemical pActivity 4.91
- SNCA (synuclein alpha): biochemical pActivity 6.82
- TACR2 (tachykinin receptor 2): cellular pActivity 6.02
- TBXA2R (thromboxane A2 receptor): cellular pActivity 5.69
- THRB (thyroid hormone receptor beta): biochemical pActivity 4.35
- TP53 (tumor protein p53): biochemical pActivity 5.0
- TSHR (thyroid stimulating hormone receptor): biochemical pActivity 4.7
- TST (thiosulfate sulfurtransferase): biochemical pActivity 4.8
- USP2 (ubiquitin specific peptidase 2): biochemical pActivity 5.0
